# PMC4060771-170289.f1.pdf-672-PIP5K1B PIP5K1B

Organism: Homo sapiens
Source: Enrichr library Rummagene kinases
Set type: gene sets mined from supplementary tables of open-access papers
Resource: https://rummagene.com/

Genes (50):
ACE2, ADAMDEC1, ADTRP, AKR1C1, AKR1C2, AKR1C3, AKR1C4, AXDND1, C2CD4A, CA1, CCDC196, CHP2, CTSE, EREG, ETS2, FAR2, FIBCD1, FOXD1, GABBR1, GNG4, GREM2, GUCA2A, IHH, KDM4C, LGALS2,
MUC17, MYB, NEBL, NQO1, P2RX5, PROX1, PTPRN2, RCBTB1, SATB2, SCARA5, SCD, SLC1A7, SLC25A15, SLC27A2, SLC3A1, SLC4A4, SLC6A14, SLCO1B1, SLCO1B3, SLCO1B7, TAS2R16, TLDC2, TPSAB1, TPSB2, WNK2

Study: PMC4060771
